Organism: Danio rerio
Source: Alliance of Genome Resources disease annotations
Evidence codes: IEA electronic annotation

Associated genes (1):
- aldh7a1 (aldehyde dehydrogenase 7 family, member A1): implicated via orthology, IEA based on ALDH7A1 (Hsa)

Disease: early-onset vitamin B6-dependent epilepsy 4
A pyridoxine-dependent epilepsy that has material basis in homozygous or compound heterozygous mutation in the ALDH7A1 gene on chromosome 5q23.2.
Identifier: DOID:0070519
Synonyms: AASA dehydrogenase deficiency; antiquitin deficiency; EPEO4; EPILEPSY, EARLY-ONSET, 4, VITAMIN B6-DEPENDENT; PDE-ALDH7A1
Parent terms: is a pyridoxine-dependent epilepsy
